Organism: Homo sapiens
Source: Harmonizome dataset PFOCR Pathway Figure Associations 2024
Set type: pathway
Association: protein-pathway associations extracted from figures in published literature
Measurement: association by literature curation

Genes (10):
- EGF (epidermal growth factor)
- JAK2 (Janus kinase 2)
- PTEN (phosphatase and tensin homolog)
- TF (transferrin)
- CTNNB1 (catenin beta 1)
- RAC1 (Rac family small GTPase 1)
- F3 (coagulation factor III, tissue factor)
- KRAS (KRas proto-oncogene, GTPase)
- MTOR (mechanistic target of rapamycin kinase)
- TNF (tumor necrosis factor)

Gene list: PMC10242999__F3
Tissue factor (coagulation factor III): a potential double-edge molecule to be targeted and re-targeted toward cancer (Pathway Figure Optical Character Recognition, )
Study: PMC10242999
Link: https://pfocr.wikipathways.org/figures/PMC10242999__F3.html
